# calcitonin receptor activity

Organism: Caenorhabditis elegans
Source: Gene Ontology annotations
Aspect: molecular function
Evidence codes: ISS sequence or structural similarity

Combining with calcitonin and transmitting the signal across the membrane by activating an associated G-protein; promotes the exchange of GDP for GTP on the alpha subunit of a heterotrimeric G-protein complex.

Genes annotated directly (1):
- pdfr-1 (Calcitonin receptor-like protein 1): enables, ISS PMID:11790261; ISS PMID:17166275

Identifier: GO:0004948
Parent terms: is a calcitonin family receptor activity
